Gene set: PMC4927194 F2
Species: Homo sapiens
Database: Enrichr library PFOCR Pathways 2023
Study: PMC4927194
Set type: genes read from a pathway figure of a published paper
Resource: https://pfocr.wikipathways.org/

Genes (22):
- ADAM10 (ADAM metallopeptidase domain 10)
- ADAM17 (ADAM metallopeptidase domain 17)
- AREG (amphiregulin)
- BTC (betacellulin)
- CD44 (CD44 molecule (IN blood group))
- CDH1 (cadherin 1)
- DLL1 (delta like canonical Notch ligand 1)
- DLL4 (delta like canonical Notch ligand 4)
- EGF (epidermal growth factor)
- EGFR (epidermal growth factor receptor)
- ERBB2 (erb-b2 receptor tyrosine kinase 2)
- ERBB4 (erb-b2 receptor tyrosine kinase 4)
- EREG (epiregulin)
- HBEGF (heparin binding EGF like growth factor)
- IL6R (interleukin 6 receptor)
- IVL (involucrin)
- JAG1 (jagged canonical Notch ligand 1)
- NOTCH1 (notch receptor 1)
- NOTCH2 (notch receptor 2)
- NRG1 (neuregulin 1)
- TGFA (transforming growth factor alpha)
- VCAM1 (vascular cell adhesion molecule 1)
